Organism: Caenorhabditis elegans
Source: WormBase development annotations

Genes expressed at this stage: WBPaper00040986 (85):
alr-1, ama-1, attf-4, B0310.2, C25D7.10, C50F7.5, cdc-5L, ceh-16, ceh-21, ceh-32, ceh-36, ceh-41, ceh-43, ceh-6, cep-1, cnd-1, dhhc-10, die-1, dpl-1, dpy-31, dsl-1, eef-1A.1, egl-27, egl-5, elt-1,
elt-6, eor-1, F16B12.6, F21D5.9, fkh-4, gadr-1, ges-1, glp-1, hlh-1, hlh-16, hlh-26, hlh-3, hnd-1, lin-11, lin-26, lin-32, lin-39, lsy-27, mab-5, madf-10, mep-1, mir-57, mnm-2, moe-3, myrf-2,
nfyb-1, nhr-171, nhr-2, nhr-23, nhr-25, nhr-49, nhr-67, nhr-68, nhr-69, nhr-79, pal-1, pax-3, pbrm-1, pgp-3, pha-4, pros-1, R144.3, rad-54.L2, rbm-26, saeg-2, sdz-28, sdz-38, sma-9, sup-37, swsn-7,
T22C8.3, tbx-11, tbx-35, tbx-8, tbx-9, tlp-1, tps-2, unc-130, vab-7, zip-8

Life stage: 249 min post first-cleavage Ce
The time period encompassing the 249th minute post first cleavage at 20 Centigrade with respect to Sulston's lineage tree.
Identifier: WBls:0000360
Parent terms: is a occurrent; is a C. elegans life stage occurring during gastrulation; part of gastrulating embryo Ce
